Set: Gallbladder Diseases
Species: Homo sapiens
Database: Harmonizome dataset CTD Gene-Disease Associations
Link: http://ctdbase.org/detail.go?type=disease&acc=MESH:D005705
Set type: disease
Association: gene-disease associations by manual literature curation
Measurement: association by literature curation

Genes (28):
TP53, TNF, IL1B, CASP3, IL6, TGFB1, BMP7, IGF1, FGF2, MAPK3, CCL2, CXCL8, ABCB11, RHOA, CAT, KRT18, ALB, CYP2B6, ABCC2, VEGFA, IL2, IFNG, CDKN1A, MAPK1, APOA1,
ABCC3, SMAD7, FADS1
